microRNA set: Highly expressed in Beta cell derived
Species: Homo sapiens
Database: miEAA, Cellular miRNAome Highly expressed mature

microRNAs (4):
hsa-miR-21-5p, hsa-miR-375-3p, hsa-miR-200c-3p, hsa-miR-7-5p
